Transcription factor: Luzp1 (leucine zipper protein 1)
Species: Mus musculus
Database: TFLink, small- and large-scale evidence

Targets (1):
Agbl5
